Set: myh7b
Species: Homo sapiens
Database: Harmonizome dataset GeneRIF Biological Term Annotations
Description: myosin, heavy chain 7B, cardiac muscle, beta. The myosin II molecule is a multi-subunit complex consisting of two heavy chains and four light chains. This gene encodes a heavy chain of myosin II, which is a member of the motor-domain superfamily. The heavy chain includes a globular motor domain, which catalyzes ATP hydrolysis and interacts with actin, and a tail domain in which heptad repeat sequences promote dimerization by interacting to form a rod-like alpha-helical coiled coil. This heavy chain subunit is a slow-twitch myosin. Alternatively spliced transcript variants have been found, but the full-length nature of these variants is not determined. [provided by RefSeq, Mar 2010] (NCBI Entrez Gene Database, 57644)
Set type: biological term
Association: gene-biological term associations from literature-supported statements describing functions of genes
Measurement: association by literature curation

Genes (2):
- MIR499A (microRNA 499a)
- MYH7B (myosin heavy chain 7B)
